PMC2603427__F6
Homo sapiens, Harmonizome dataset PFOCR Pathway Figure Associations 2023

Hierarchical layout of the B-cell receptor pathway downloaded from the HPRD pathway database [] (Pathway Figure Optical Character Recognition, )

Study: PMC2603427
Link: https://pfocr.wikipathways.org/figures/PMC2603427__F6.html
Set type: pathway

Genes (43):
- AKT1 (AKT serine/threonine kinase 1)
- BCL6 (BCL6 transcription repressor)
- BLNK (B cell linker)
- BRAF (B-Raf proto-oncogene, serine/threonine kinase)
- BTK (Bruton tyrosine kinase)
- CARD11 (caspase recruitment domain family member 11)
- CASP7 (caspase 7)
- CASP9 (caspase 9)
- CBL (Cbl proto-oncogene)
- CD22 (CD22 molecule)
- CD79B (CD79b molecule)
- CDK2 (cyclin dependent kinase 2)
- CDK4 (cyclin dependent kinase 4)
- CDK6 (cyclin dependent kinase 6)
- CREB1 (cAMP responsive element binding protein 1)
- ELK1 (ETS transcription factor ELK1)
- FYN (FYN proto-oncogene, Src family tyrosine kinase)
- GSK3A (glycogen synthase kinase 3 alpha)
- GSK3B (glycogen synthase kinase 3 beta)
- HCLS1 (hematopoietic cell-specific Lyn substrate 1)
- IK (IK cytokine)
- MAPK1 (mitogen-activated protein kinase 1)
- MAPK14 (mitogen-activated protein kinase 14)
- MAPK3 (mitogen-activated protein kinase 3)
- MAPK8 (mitogen-activated protein kinase 8)
- NFATC1 (nuclear factor of activated T cells 1)
- NFATC2 (nuclear factor of activated T cells 2)
- NFATC3 (nuclear factor of activated T cells 3)
- PIK3AP1 (phosphoinositide-3-kinase adaptor protein 1)
- PIK3R2 (phosphoinositide-3-kinase regulatory subunit 2)
- PLCG2 (phospholipase C gamma 2)
- PPP3CA (protein phosphatase 3 catalytic subunit alpha)
- PPP3R1 (protein phosphatase 3 regulatory subunit B, alpha)
- PRKD1 (protein kinase D1)
- PTK2B (protein tyrosine kinase 2 beta)
- PTPN18 (protein tyrosine phosphatase non-receptor type 18)
- RB1 (RB transcriptional corepressor 1)
- RPS6 (ribosomal protein S6)
- RPS6KA1 (ribosomal protein S6 kinase A1)
- RPS6KB1 (ribosomal protein S6 kinase B1)
- SHC1 (SHC adaptor protein 1)
- SYK (spleen associated tyrosine kinase)
- TEC (tec protein tyrosine kinase)
